# PD119131

Organism: Homo sapiens
Source: Probes & Drugs

Targets (4):
- GRIN2C (glutamate ionotropic receptor NMDA type subunit 2C): cellular pActivity 4.41
- SCN5A (sodium voltage-gated channel alpha subunit 5): biochemical pActivity 6.52; cellular pActivity 6.52
- SCN9A (sodium voltage-gated channel alpha subunit 9): biochemical pActivity 6.17; cellular pActivity 6.17
- RORC (RAR related orphan receptor C): biochemical pActivity 5.1
